# Anadysplasia-Like, Spontaneously Remitting Spondylometaphyseal Dysplasia

Organism: Homo sapiens
Source: Rat Genome Database disease ontology annotations
Evidence codes: IAGP association of genotype and phenotype

Genes annotated directly (1):
- LBR (lamin B receptor): IAGP from ClinVar PMID:18382993

Identifier: DOID:9006936
Parent terms: is a spondylometaphyseal dysplasia
